# PMC2896697-425939.f1.xls-UP-hsa-mir-518c

Organism: Homo sapiens
Source: Enrichr library Rummagene signatures
Set type: gene sets mined from supplementary tables of open-access papers
Resource: https://rummagene.com/

Labelled up (25):
BCL9L, CCNL2, EGR1, HOXA3, HOXC8, KCNK12, MTCH2, NFE2L1, NSG2, PRICKLE2, PTPRU, RAP1B, RAP1BL, RPS6KA3, SNN, STK4, TBC1D10B, TEAD3, TFAP2A, TFE3, TSN, WDR1, WNK1, ZNF282, ZNF608

Study: PMC2896697
